GOBP_AXIS_SPECIFICATION
Homo sapiens, MSigDB 2026.2.Hs, GO biological process

axis specification

Exact source: GO:0009798

Members (66):
NOTCH1 PITX2 FOXA2 STIL SIX3 TDRD7 SFRP1 MDFI MESP1 FZD5 CXXC4 WNT1 OTX2 CDX2 WNT8A CDX1 IRX4 WNT5A PRICKLE1 DAND5 STC1 BASP1 RIPPLY2 LEFTY2 KRIT1
DDIT3 CHRD TTC8 SETDB2 WLS TBXT TDRD1 BCOR SKI CAPRIN2 CER1 LEFTY1 TDRD6 TASOR PTCH1 SHH TBX3 COBL TDRKH PLD6 DCANP1 SMAD2 ZIC3 DLL1 AXIN2
TIFAB CITED2 PKD1L1 WNT7A CDX4 HOXD8 TDRD5 SMAD6 LHX1 WT1 CRIPTO NOTCH2 NEUROG1 SIX2 MESP2 RIPPLY1
